# retinitis pigmentosa 13

Organism: Mus musculus
Source: Alliance of Genome Resources disease annotations
Evidence codes: IEA electronic annotation; TAS traceable author statement

A retinitis pigmentosa that has material basis in mutations in the PRPF8 gene on chromosome 17p13.3.

Associated genes (1):
- Prpf8 (pre-mRNA processing factor 8): implicated, TAS (Prpf8<tm1.1Eap>) PMID:20811066 | implicated via orthology, IEA based on PRPF8 (Hsa), Prp8 (Dme), prp-8 (Cel)

Identifier: DOID:0110403
Synonyms: PRPF8-RELATED CONDITION; PRPF8-RELATED DISORDER; RP13
Parent terms: is a autosomal dominant disease; is a retinitis pigmentosa
